CUX1
Homo sapiens, miEAA, TransmiR Transcription factors precursor

microRNAs (37):
hsa-mir-10396a, hsa-mir-10399, hsa-mir-10a, hsa-mir-12136, hsa-mir-130b, hsa-mir-181c, hsa-mir-181d, hsa-mir-194-1, hsa-mir-214, hsa-mir-215, hsa-mir-22, hsa-mir-301b, hsa-mir-30a, hsa-mir-3160-1, hsa-mir-3183, hsa-mir-339, hsa-mir-3648-2, hsa-mir-424, hsa-mir-4425, hsa-mir-4434, hsa-mir-4485, hsa-mir-4499, hsa-mir-4515, hsa-mir-4521, hsa-mir-4646,
hsa-mir-4659b, hsa-mir-4690, hsa-mir-4799, hsa-mir-503, hsa-mir-548aq, hsa-mir-593, hsa-mir-6766, hsa-mir-6784, hsa-mir-6801, hsa-mir-6802, hsa-mir-6803, hsa-mir-6804
